Organism: Mus musculus
Source: DIANA-TarBase v9

Targets supported by HITS-CLIP (6):
- Rbm5 (RNA binding motif protein 5)
- Lsg1 (large 60S subunit nuclear export GTPase 1)
- Nfil3 (nuclear factor, interleukin 3, regulated)
- Tmem64 (transmembrane protein 64)
- Slc39a11 (solute carrier family 39 (metal ion transporter), member 11)
- Mapk9 (mitogen-activated protein kinase 9)

Targets supported by Luciferase Reporter Assay, qPCR (2):
Zeb1, Zeb2

Targets supported by Western Blot (1):
Tgfb1

microRNA: mmu-miR-141-5p
